GO term: L-glutamine biosynthetic process
Species: Mus musculus
Database: Gene Ontology annotations
Description: The chemical reactions and pathways resulting in the formation of L-glutamine.
Identifier: GO:1901704
Synonyms: L-glutamine anabolism; L-glutamine biosynthesis; L-glutamine formation; L-glutamine synthesis
Parent terms: is a L-glutamine metabolic process; is a glutamate family amino acid biosynthetic process
Aspect: biological process
Evidence codes: IBA biological aspect of ancestor; IEA electronic annotation

Genes annotated directly (1):
- Glul (glutamate-ammonia ligase): involved in, IEA; IBA

Shown not to apply (1):
- Lgsn (lengsin, lens protein with glutamine synthetase domain): involved in, IBA
